Organism: Homo sapiens
Source: Probes & Drugs

Targets (9):
- ALDH1A1 (aldehyde dehydrogenase 1 family member A1): biochemical pActivity 4.4
- FTL (ferritin light chain): biochemical pActivity 4.6
- HPGD (15-hydroxyprostaglandin dehydrogenase): biochemical pActivity 4.8
- HSP90AA1 (heat shock protein 90 alpha family class A member 1): biochemical pActivity 5.07
- HTT (huntingtin): biochemical pActivity 4.75
- LMNA (lamin A/C): biochemical pActivity 4.95
- PF3D7_1443900: biochemical pActivity 5.54
- RORC (RAR related orphan receptor C): biochemical pActivity 4.6
- TSHR (thyroid stimulating hormone receptor): biochemical pActivity 4.9

Compound: PD228628
